mercury ion binding
Gallus gallus, Gene Ontology annotations

Binding to a mercury ion (Hg2+).

Identifier: GO:0045340
Synonyms: Hg ion binding; mercury binding
Parent terms: is a transition metal ion binding
Aspect: molecular function
Evidence codes: IEA electronic annotation

Genes annotated directly (2):
- PARK7 (Parkinsonism associated deglycase): enables, IEA
- PLSCR1 (phospholipid scramblase 1): enables, IEA
